# adult DL1 lineage clone

Organism: Drosophila melanogaster
Source: FlyBase phenotype annotations (phenotypic class, or the anatomical structure affected)

A clone of neurons in the adult brain, all of which develop from neuroblast CP2.

Genes whose perturbation gives this phenotype (1):
- Atg1 (Autophagy-related 1): Atg1<3> (somatic clone) PMID:21589871

Identifier: FBbt:00050185
Synonyms: adult CP2 lineage clone; adult DL1 lineage clone; clonal unit DL1
Parent terms: is a neuroblast lineage clone; is a anterior ectoderm derivative; part of adult
